Organism: Homo sapiens
Source: miEAA, miRTarBase mature

microRNAs (8):
- hsa-miR-146a-5p
- hsa-miR-146b-5p
- hsa-miR-431-5p
- hsa-miR-526b-5p
- hsa-miR-580-3p
- hsa-miR-589-5p
- hsa-miR-654-3p
- hsa-miR-7153-5p

microRNA set: CD300LB
